condensed chromosome (GO:0000793)
Mus musculus, miEAA, GO Annotations indirect mature

microRNAs (57):
- mmu-miR-10a-5p
- mmu-miR-10b-5p
- mmu-miR-1195
- mmu-miR-1197-3p
- mmu-miR-1199-5p
- mmu-miR-122-5p
- mmu-miR-124-3p
- mmu-miR-129-5p
- mmu-miR-134-5p
- mmu-miR-136-5p
- mmu-miR-139-5p
- mmu-miR-142a-3p
- mmu-miR-150-5p
- mmu-miR-1839-5p
- mmu-miR-1903
- mmu-miR-1929-5p
- mmu-miR-1936
- mmu-miR-212-3p
- mmu-miR-216a-5p
- mmu-miR-216b-5p
- mmu-miR-290a-5p
- mmu-miR-292a-5p
- mmu-miR-296-5p
- mmu-miR-298-5p
- mmu-miR-301b-3p
- mmu-miR-3082-5p
- mmu-miR-3089-5p
- mmu-miR-3110-5p
- mmu-miR-328-3p
- mmu-miR-339-5p
- mmu-miR-344-3p
- mmu-miR-344c-3p
- mmu-miR-3475-3p
- mmu-miR-34a-5p
- mmu-miR-466b-3p
- mmu-miR-466c-3p
- mmu-miR-466p-3p
- mmu-miR-470-5p
- mmu-miR-490-3p
- mmu-miR-493-3p
- mmu-miR-504-5p
- mmu-miR-5114
- mmu-miR-5125
- mmu-miR-5127
- mmu-miR-5133
- mmu-miR-5135
- mmu-miR-546
- mmu-miR-582-5p
- mmu-miR-665-3p
- mmu-miR-686
- mmu-miR-709
- mmu-miR-743a-3p
- mmu-miR-743b-3p
- mmu-miR-759
- mmu-miR-804
- mmu-miR-9-5p
- mmu-miR-99a-5p
